Organism: Homo sapiens
Source: ChEA3 tissue library, other lower GI
Content: genes co-expressed with the factor in samples of this tissue

Co-expressed genes (299):
ZNF839, DONSON, AC007326.1, BX004987.1, OR2A9P, AC004381.8, RP11-504P24.3, AC007875.2, LINC03124, RP11-266K4.1, RP11-496H1.1, RP11-611O2.3, MRPS31P4, RP11-295P9.13, METTL21EP, RP3-461F17.3, CASP8AP2, CTC-459F4.6, ZNF550, MYLK4, RP11-815J4.6, CCDC192, AC092835.2, GLUD1P3, RRN3P2,
AC009120.3, UCHL3, MRPS31P5, CTD-2083E4.5, AC098826.5, GANC, SUGT1P1, ST7, HEATR4, ZFP90, SLC30A5, XX-CR54.1, DUXAP9, ANKRD18DP, DET1, SPAAR, ENPP7P8, UPP2, BMS1P1, BEND3P1, FBXL13, MYO1H, VDAC1P8, TEX12, ZNF512,
FAM91A1, SEPTIN14P19, SMURF2P1, PRIM2, MAL2, PLGLB2, RP4-777O23.3, SCAMP1, FAM90A2P, TAS2R12P, RP11-308D16.2, AC016582.2, LRRC37BP1, GNRHR, RAB28P5, COCH, PRPF18, LRRC37A6P, AC068279.3, PARGP1, RPSAP41, CTD-2649C14.1, RP11-844P9.2, OR2C3, RPL23AP81,
RP11-453E17.3, NT5C1B, HERC2P4, FAM91A3P, ZNF518A, HMGB3P20, ATE1OSP, FBXO24, RP11-15B24.5, PPP1R2, BP-2189O9.2, RIOX1, GPR61, RP11-119D9.4, RP11-55J15.2, MKRN3, TPTE2, PARG, RP11-495P10.10, CTD-2313N18.7, SNX18P3, SMAD1, YTHDF3, CTD-2116N17.1, FAM184B,
GPN1, DEFB109A, ALG1L2, FAR2P4, TMEM128, STAC3, RP11-43F13.1, FAM25BP, CSNK1G1, RP11-755J8.1, RNY4P13, FBXW10B, SMG1P6, SYNJ2BP-COX16, RP11-206L10.8, RP11-50E11.2, CC2D2B, RP11-702H23.2, UBXN8, RPL23AP17, CEP164P1, ZNF57, SMURF2, RPS21P4, ANKRD18CP,
GXYLT1P4, RP11-23J9.7, RPS10P5, AC007283.4, SLC71A3P, UHRF2P1, TMSB4XP6, GOLGA8M, RP11-419C5.2, CDRT15, FAM86FP, LRRC37A15P, DEFB109D, AP1B1P1, ZNF705EP, ZNF101P2, ULK4P2, KIZ, AC010547.9, LMAN1L, DCP1A, RASGRF2, ZP3RP, KRT17P4, PTCHD3P1,
LDHAL6B, MYOT, BMS1P2, OR2A1, RP11-275F13.3, AC144568.4, RP11-481A20.10, AF011889.5, RP11-643G16.4, TSLP, RP11-848G14.2, RP11-697N18.3, RP11-128B16.5, RP11-369J21.13, RP11-553K23.2, RBBP4P2, TMED6, RP5-1173I20.1, PRSS51, RP11-550I24.3, RP11-303G3.6, RPL7P60, NPM1P26, RP11-146B14.1, NR2E3,
SPDYE2, MRPL35P2, NBPF1, UBE2L4, KDM4E, HAPSTR1, BMS1P3, RP11-403I13.4, ZNF267, NUPR2, RP11-236F9.2, PGA5, RPL30P2, KRTAP5-2, RPL3L, CD99P1, RP3-511B24.5, UBE2Q2P6, AP002884.2, HLA-L, PGBD4P3, RP11-62H7.3, DCUN1D2, OOSP1, ENPP7P4,
SUGT1P3, RP11-83J16.3, RP11-262H14.11, RPS9P1, AC007272.3, MS4A15, GPR65, RP13-33H18.1, RP11-382B18.5, UOX, C1QTNF9, KCNJ10, RP13-726E6.2, RP11-456N14.6, LA16C-306E5.2, IFITM4P, RP11-144C15.1, ESRRAP2, PGAM2, GCSHP5, CD101, TAC4, CD96, BAALC, RP11-726G1.1,
RP11-756A22.7, RP11-248C1.3, CR848007.2, OR5BK1P, TRGV7, SMIM35, PARP4P3, NFATC3, IFNWP19, C3orf80, DEFB131A, RP11-885B4.2, EIF4ENIF1, RP11-77K12.5, TMEM191B, DEFB109B, OR2A42, HCG27, RP11-98J23.2, RP11-1305N21.3, MED28P7, SEC22B, OBI1, RP5-937E21.8, FAM238A,
OR8T1P, ZNF761, CTC-527H23.1, RP11-27I1.4, HMGN2P28, IL9RP3, CDH9, GLUD1P2, PCBP2P1, BMS1P4, OR52H2P, IL36RN, ZNF337, TMC3, IMPA1P1, RP11-166N6.3, BP-2171C21.2, SPTLC1P1, CCDC196, LRRC8B, NOL10, RP11-723O4.3, RP11-64D22.5, DFFBP1, AC002429.5,
CTD-2547E10.6, MRPS6P2, SPDYE2B, NLRP3P1, RP5-1059H15.1, OR5BT1P, BTNL10P, RP11-403I13.9, NUTM2B, SVIL2P, ULK4P1, RP13-210D15.9, C5orf67, ANXA8L1, RP11-576N17.3, SNX18P26, RP11-23J9.6, IGSF5, RP11-40F6.1, BMS1, RP11-433C9.3, RP1-152L7.5, LINC00431, RP11-84A14.6

Transcription factor: ZSCAN32 (zinc finger and SCAN domain containing 32)
